Organism: Sus scrofa
Source: Gene Ontology annotations
Aspect: biological process
Further genes annotated only to more specific terms: 421
Evidence codes: IBA biological aspect of ancestor; IEA electronic annotation

Genes annotated directly (2):
- FCHSD2 (FCH and double SH3 domains 2): involved in, IBA; IEA
- FCHSD1 (FCH and double SH3 domains 1): involved in, IBA; IEA

Genes annotated directly: involved in, IEA (9):
ABCA7, BAIAP2L2, CCDC88A, CLN3, HIP1R, LPCAT2, PITPNA, PITPNB, PMP2

Genes annotated directly: involved in, IBA (7):
SH3GLB2, TMEM33, MBP, SH3GL3, SAR1B, SAR1A, SH3GL1

GO term: membrane organization
A process which results in the assembly, arrangement of constituent parts, or disassembly of a membrane. A membrane is a double layer of lipid molecules that encloses all cells, and, in eukaryotes, many organelles; may be a single or double lipid bilayer; also includes associated proteins.
Identifier: GO:0061024
Synonyms: cellular membrane organisation; cellular membrane organization; membrane organisation
Parent terms: is a cellular component organization
Child terms with annotated genes: postsynaptic membrane organization (11); phospholipid transfer to membrane (3); vesicle budding from membrane (46); nuclear envelope organization (30); mitochondrial membrane organization (34); plasma membrane organization (83); membrane invagination (31); membrane disassembly (4); membrane raft organization (15); protein transport within lipid bilayer (1); T-tubule organization (3); neuronal ion channel clustering (5); synaptic vesicle membrane organization (11); protein insertion into membrane (42); membrane fusion (83); midbody abscission (16); membrane assembly (36); nuclear membrane organization (23); membrane fission (9); endoplasmic reticulum membrane organization (10); regulation of membrane lipid distribution (63); presynaptic membrane organization (4); lysosomal membrane organization (6); membrane tubulation (4); membrane bending (2); trans-Golgi network membrane organization (1); intermembrane lipid transfer (36)
